# RP11-86H7.7

Organism: Homo sapiens
Source: miEAA, NPInter mature

microRNAs (6):
- hsa-miR-3681-3p
- hsa-miR-329-3p
- hsa-miR-216a-3p
- hsa-miR-372-3p
- hsa-miR-369-3p
- hsa-miR-362-5p
